Organism: Homo sapiens
Source: Harmonizome
Protein domains predicted for gene products based on sequence similarity to known domain signatures

FOCAD (Domain of unknown function DUF3730)
BEST1, BEST2, BEST3, BEST4 (Bestrophin)
CA5B (Carbonic anhydrase VB, mitochondria)
SHROOM4 (Shroom4)
TIPE1, TIPE2, TIPE3, TNFAIP8 (Protein of unknown function DUF758)
SAMD4A, SAMD4B (Smaug, pseudo-HEAT analogous topology)
RYR1, RYR2, RYR3 (Ryanodine receptor Ryr)
GPATCH1 (Domain of unknown function DUF1604)
HCRTR2 (Orexin receptor 2)
LRRK1, LRRK2, MFHAS1 (ROC GTPase)
EYA1, EYA2, EYA3, EYA4 (EYA domain)
TXNDC2 (HMW glutenin)
KXD1 (Uncharacterised domain KxDL)
SEPTIN4 (Protein of unknown function DUF4655)
TEF (Thyrotroph embryonic factor)
ANLN, RTKN, RTKN2 (Domain of unknown function DUF1709)
ACY3, ASPA (Aspartoacylase)
CSE1L (CAS/CSE, C-terminal)
NRP1, NRP2 (Neuropilin)
RICTOR (Rapamycin-insensitive companion of mTOR, domain 4)
C19orf67 (Protein of unknown function DUF3314)
GPN3 (GPN-loop GTPase 3)
PNPT1 (Polyribonucleotide nucleotidyltransferase)
HAAO (3-hydroxyanthranilate 3, 4-dioxygenase, metazoan)
BTAF1 (Domain of unknown function DUF3535)
C6orf62 (Protein of unknown function DUF4566)
XRCC5 (Ku80)
SETDB1 (Histone-lysine N-methyltransferase SETDB1)
BASP1 (Brain acid soluble protein 1)
H4C7, H4C16 (Histone H4)

Collection: InterPro Predicted Protein Domain Annotations
